# Ullrich congenital muscular dystrophy 2

Organism: Xenopus laevis
Source: Alliance of Genome Resources disease annotations
Evidence codes: IEA electronic annotation

An Ullrich congenital muscular dystrophy characterized by joint hypermobility, proximal contractures, and muscle weakness precluding ambulation that has material basis in homozygous mutation in the COL12A1 gene on chromosome 6q.

Associated genes (2):
- col12a1.L (collagen, type XII, alpha 1 L homeolog): implicated via orthology, IEA based on COL12A1 (Hsa)
- col12a1.S (collagen, type XII, alpha 1 S homeolog): implicated via orthology, IEA based on COL12A1 (Hsa)

Identifier: DOID:0060948
Synonyms: UCMD2
Parent terms: is a Ullrich congenital muscular dystrophy
